Compound: ABT-869
Species: Homo sapiens
Database: DSigDB
Evidence: kinase inhibitor profiling, Kinome Scan panel

Targets (43):
- AURKB (aurora kinase B): Kd 390.0 nM
- AURKC (aurora kinase C): Kd 71.0 nM
- AXL (AXL receptor tyrosine kinase): Kd 340.0 nM
- BMPR1B (bone morphogenetic protein receptor type 1B): Kd 710.0 nM
- CDK13 (cyclin dependent kinase 13): Kd 38.0 nM
- CDK19 (cyclin dependent kinase 19): Kd 74.0 nM
- CDK8 (cyclin dependent kinase 8): Kd 95.0 nM
- CSF1R (colony stimulating factor 1 receptor): Kd 3.4 nM
- DDR1 (discoidin domain receptor tyrosine kinase 1): Kd 58.0 nM
- EPHA6 (EPH receptor A6): Kd 330.0 nM
- EPHA7 (EPH receptor A7): Kd 110.0 nM
- EPHB1 (EPH receptor B1): Kd 880.0 nM
- EPHB6 (EPH receptor B6): Kd 33.0 nM
- FLT1 (fms related receptor tyrosine kinase 1): Kd 7.5 nM
- FLT3 (fms related receptor tyrosine kinase 3): Kd 8.8 nM; Kd 11.0 nM; Kd 16.0 nM; Kd 2.6 nM
- FLT4 (fms related receptor tyrosine kinase 4): Kd 16.0 nM
- FRK (fyn related Src family tyrosine kinase): Kd 400.0 nM
- HIPK4 (homeodomain interacting protein kinase 4): Kd 46.0 nM
- KDR (kinase insert domain receptor): Kd 8.1 nM
- KIT (KIT proto-oncogene, receptor tyrosine kinase): Kd 81.0 nM; Kd 1.9 nM; Kd 17.0 nM; Kd 3.8 nM
- LTK (leukocyte receptor tyrosine kinase): Kd 550.0 nM
- MAP3K19 (mitogen-activated protein kinase kinase kinase 19): Kd 250.0 nM
- MAP4K1 (mitogen-activated protein kinase kinase kinase kinase 1): Kd 830.0 nM
- MAP4K5 (mitogen-activated protein kinase kinase kinase kinase 5): Kd 910.0 nM
- MAPK11 (mitogen-activated protein kinase 11): Kd 370.0 nM
- MAPK9 (mitogen-activated protein kinase 9): Kd 240.0 nM
- MERTK (MER proto-oncogene, tyrosine kinase): Kd 870.0 nM
- MET (MET proto-oncogene, receptor tyrosine kinase): Kd 690.0 nM
- MKNK2 (MAPK interacting serine/threonine kinase 2): Kd 270.0 nM
- MUSK (muscle associated receptor tyrosine kinase): Kd 10.0 nM
- NTRK3 (neurotrophic receptor tyrosine kinase 3): Kd 210.0 nM
- PDGFRA (platelet derived growth factor receptor alpha): Kd 4.2 nM
- PDGFRB (platelet derived growth factor receptor beta): Kd 1.9 nM
- RET (ret proto-oncogene): Kd 100.0 nM; Kd 970.0 nM; Kd 120.0 nM; Kd 54.0 nM
- ROCK2 (Rho associated coiled-coil containing protein kinase 2): Kd 630.0 nM
- SLK (STE20 like kinase): Kd 450.0 nM
- STK10 (serine/threonine kinase 10): Kd 460.0 nM
- STK32A (serine/threonine kinase 32A): Kd 640.0 nM
- STK32B (serine/threonine kinase 32B): Kd 270.0 nM
- TAOK1 (TAO kinase 1): Kd 320.0 nM
- TAOK3 (TAO kinase 3): Kd 260.0 nM
- TEK (TEK receptor tyrosine kinase): Kd 450.0 nM
- TIE1 (tyrosine kinase with immunoglobulin like and EGF like domains 1): Kd 110.0 nM
